Organism: Homo sapiens
Source: DGIdb

Targets (10):
- HSPB1 (heat shock protein family B (small) member 1): DTC
- KDM4E (lysine demethylase 4E): DTC
- MAPK11 (mitogen-activated protein kinase 11): DTC
- MAPK12 (mitogen-activated protein kinase 12): DTC
- MAPK13 (mitogen-activated protein kinase 13): DTC
- MAPK14 (mitogen-activated protein kinase 14): DTC
- MAPK8 (mitogen-activated protein kinase 8): DTC
- MAPT (microtubule associated protein tau): DTC
- POLK (DNA polymerase kappa): DTC
- THRB (thyroid hormone receptor beta): DTC

Compound: RHAMNETIN
